rectal benign neoplasm
Homo sapiens, Alliance of Genome Resources disease annotations

An intestinal benign neoplasm located in the rectum.

Identifier: DOID:1984
Synonyms: neoplasm of rectum; rectal neoplasm; rectal neoplasms; rectal tumor; rectal tumors; rectum neoplasm
Parent terms: is a intestinal benign neoplasm; is a Colorectal Neoplasms
Evidence codes: IAGP association of genotype and phenotype; IEP expression pattern

Associated genes (7):
- FOS (Fos proto-oncogene, AP-1 transcription factor subunit): marker, IEP PMID:21975339
- MAPK8 (mitogen-activated protein kinase 8): implicated, IAGP PMID:22199996; IAGP PMID:23027623
- MTHFR (methylenetetrahydrofolate reductase): implicated, IAGP PMID:21865946
- PIK3CA (phosphatidylinositol-4,5-bisphosphate 3-kinase catalytic subunit alpha): implicated, IAGP PMID:20622004
- PIK3CB (phosphatidylinositol-4,5-bisphosphate 3-kinase catalytic subunit beta): marker, IEP PMID:25473181
- PMEPA1 (prostate transmembrane protein, androgen induced 1): marker, IEP PMID:11568975
- WRAP53 (WD repeat containing antisense to TP53): marker, IEP PMID:22805008
